Organism: Homo sapiens
Source: miEAA, miRTarBase mature

microRNAs (44):
hsa-miR-1249-5p hsa-miR-1321 hsa-miR-149-3p hsa-miR-2355-3p hsa-miR-299-3p hsa-miR-3124-5p hsa-miR-3153 hsa-miR-3173-3p hsa-miR-324-3p hsa-miR-3614-3p hsa-miR-370-3p hsa-miR-4437 hsa-miR-4510 hsa-miR-4728-5p hsa-miR-4739 hsa-miR-4756-5p hsa-miR-4769-3p hsa-miR-4779 hsa-miR-5580-5p hsa-miR-5590-5p hsa-miR-561-5p hsa-miR-5681a hsa-miR-6127 hsa-miR-6129 hsa-miR-6130
hsa-miR-6133 hsa-miR-6733-5p hsa-miR-6739-5p hsa-miR-6748-5p hsa-miR-6759-5p hsa-miR-676-3p hsa-miR-6783-5p hsa-miR-6785-5p hsa-miR-6793-5p hsa-miR-6797-5p hsa-miR-6817-5p hsa-miR-6830-5p hsa-miR-6835-5p hsa-miR-6847-3p hsa-miR-6881-5p hsa-miR-6882-3p hsa-miR-6883-5p hsa-miR-6891-5p hsa-miR-6893-3p

microRNA set: RAB7A
